Organism: Xenopus tropicalis
Source: Gene Ontology annotations
Aspect: biological process
Evidence codes: IBA biological aspect of ancestor

Genes annotated directly (1):
- scg3 (secretogranin III): involved in, IBA

GO term: protein localization to secretory granule
A process in which a protein is transported to, or maintained in, a location within a secretory granule.
Identifier: GO:0033366
Synonyms: protein localisation in secretory granule; protein localization in secretory granule
Parent terms: is a protein localization to organelle
